Organism: Mus musculus
Source: Gene Ontology annotations
Aspect: biological process
Evidence codes: IEA electronic annotation; ISO sequence orthology; ISS sequence or structural similarity

Genes annotated directly (6):
- Adora2b (adenosine A2b receptor): involved in, ISO
- Cga (glycoprotein hormones, alpha subunit): involved in, ISS; IEA; ISO
- Cyp7a1 (cytochrome P450, family 7, subfamily a, polypeptide 1): involved in, IEA
- Fshb (follicle stimulating hormone beta): involved in, IEA; ISO
- Il1a (interleukin 1 alpha): involved in, ISO
- Scp2 (sterol carrier protein 2, liver): involved in, ISO

Further genes annotated to more specific terms (41):
Abcg1, Abcg4, Akt1, Bmp6, Chlsn, Cyp17a1, Dab2, Fdps, Fgf1, Gh, Gnai1, Gpr146, Ifng, Igf1, Igf1r, Igf2, Insig1, Insig2, Kpnb1, Mapk1, Mbtps1, Mbtps2, Mc2r, Npy1r, Nr1d1,
Nr5a2, Paqr3, Pck1, Pomc, Por, Ppargc1a, Prkaca, Qki, Scap, Sec14l2, Srebf1, Srebf2, Star, Stard4, Tnf, Wnt4

GO term: positive regulation of steroid biosynthetic process
Any process that increases the frequency, rate or extent of the chemical reactions and pathways resulting in the formation of steroids, compounds with a 1,2,cyclopentanoperhydrophenanthrene nucleus.
Identifier: GO:0010893
Parent terms: is a positive regulation of steroid metabolic process; is a positive regulation of lipid biosynthetic process; is a regulation of steroid biosynthetic process
Regulates: positively regulates steroid biosynthetic process
Child terms with annotated genes: positive regulation of vitamin D biosynthetic process (2); positive regulation of bile acid biosynthetic process (4); positive regulation of steroid hormone biosynthetic process (12); positive regulation of sterol biosynthetic process (25); positive regulation of progesterone biosynthetic process (1)
